Gene list: ADORA2B
Species: Homo sapiens
Database: Harmonizome dataset Pathway Commons Protein-Protein Interactions
Description: adenosine A2b receptor. This gene encodes an adenosine receptor that is a member of the G protein-coupled receptor superfamily. This integral membrane protein stimulates adenylate cyclase activity in the presence of adenosine. This protein also interacts with netrin-1, which is involved in axon elongation. The gene is located near the Smith-Magenis syndrome region on chromosome 17. [provided by RefSeq, Jul 2008] (NCBI Entrez Gene Database, 136)
Link: http://www.ncbi.nlm.nih.gov/gene/136
Set type: interacting protein
Association: protein-protein associations from low-throughput or high-throughput protein-protein interaction data
Measurement: association by data aggregation

Genes (7):
ADA, DCC, EZR, NHERF2, NTN1, TPD52L2, ZNF267
